Organism: Homo sapiens
Source: Rat Genome Database disease ontology annotations
Evidence codes: EXP inferred from experiment; IAGP association of genotype and phenotype

Genes annotated directly (5):
- HNF1B (HNF1 homeobox B): EXP from CTD; IAGP from ClinVar; IAGP from OMIM; 55 more
- GATA4 (GATA binding protein 4): IAGP from ClinVar PMID:25741868
- PAX2 (paired box 2): IAGP from ClinVar PMID:27657687
- PARK7 (Parkinsonism associated deglycase): IAGP from ClinVar PMID:12891685
- PRKAG2 (protein kinase AMP-activated non-catalytic subunit gamma 2): IAGP from ClinVar PMID:23778007

Disease: renal cysts and diabetes syndrome
A maturity-onset diabetes of the young characterized by abnormal renal development resuting in non-diabetic kidney disease and diabetes that has material basis in mutation in the HNF1B gene on chromosome 17q12.
Identifier: DOID:0111101
Synonyms: ADTKD3; atypical familial juvenile hyperuricemic nephropathy; atypical FJHN; CAKUT WITH DIABETES; CONGENITAL ANOMALIES OF THE KIDNEY AND URINARY TRACT WITH DIABETES; familial hypoplastic glomerulocystic kidney
Parent terms: is a maturity-onset diabetes of the young; is a autosomal dominant tubulointerstitial kidney disease; is a cystic kidney disease; is a central nervous system disease
